bilateral retinoblastoma
Homo sapiens, Rat Genome Database disease ontology annotations

A retinoblastoma that develops in both eyes.

Identifier: DOID:4650
Parent terms: is a retinoblastoma
Evidence codes: IAGP association of genotype and phenotype

Genes annotated directly (1):
- RB1 (RB transcriptional corepressor 1): IAGP from ClinVar PMID:27983729
